Therapeutic Target Database, clinical trial target

Drugs by highest clinical status
Phase 2: CMVpp65-A0201

Function: Counteracts thehost antiviral immune response when activated and phosphorylated, by preventing IRF3 from entering the nucleus. Also participates in the transactivation of viral major immediate-early genes by the recruitment of host IFI16 to the promoters pf these genes.
Class: Herpesviridae pp65
Synonyms: pp65; UL83; Tegument protein UL83; Phosphoprotein UL83; 65 kDa phosphoprotein; 65 kDa matrix phosphoprotein
Gene: HCV UL83
Target: Cytomegalovirus 65kDa phosphoprotein (HCV UL83)
